argininosuccinate synthase activity
Rattus norvegicus, Gene Ontology annotations

Catalysis of the reaction: ATP + L-citrulline + L-aspartate = AMP + diphosphate + (N(omega)-L-arginino)succinate.

Identifier: GO:0004055
Parent terms: is a ligase activity, forming carbon-nitrogen bonds
Aspect: molecular function
Evidence codes: IBA biological aspect of ancestor; IDA direct assay; IEA electronic annotation; IMP mutant phenotype; ISO sequence orthology

Genes annotated directly (1):
- Ass1 (argininosuccinate synthase 1): enables, IMP PMID:19491403; IDA PMID:4062872; IEA; IBA; 1 more
